Organism: Homo sapiens
Source: Harmonizome dataset TargetScan Predicted Nonconserved microRNA Targets
Set type: microRNA
Association: target gene-microRNA associations predicted using nonconserved miRNA seed sequences
Measurement: association by computational motif search

Genes (417):
IKZF3, SORD, MAP9, PIGB, CALHM5, L3HYPDH, LRIG3, LARS2, ZNF566, KAT5, BCHE, ENTREP1, TLR2, MGAM, DPY19L2, COBLL1, NPVF, PPP1CB, NRXN1, CPXM2, IFT70A, DUSP7, WEE1, OSGIN2, RPL9,
SMAD4, VEZF1, SC5D, NDUFA9, PARM1, HARBI1, VANGL1, TEX15, GDAP2, DSC1, CTSO, CLEC12A, C11orf24, STK32A, PPM1B, C19orf18, ISX, CLGN, TRIM2, APCDD1, PTPRK, TMEM220, PAQR5, PDE8A, HHLA1,
FAM110C, SMKR1, TYW3, ITIH5, DKK2, DMRTC1, NOCT, IMPACT, CD38, SETD4, PSMA8, GIT2, FAM9C, ERICH3, ANP32E, SLC25A4, MYBL1, PXYLP1, SELE, SUDS3, ARHGEF38, N4BP2L1, NAV1, LRRN4, EPB41L2,
BNIP1, ETFA, IGF2BP3, ZNF692, FAM9A, DRAM2, DMRTC1B, VPS18, GPATCH11, GLT6D1, DNAJC24, CEACAM19, FGGY, DEK, APOBEC3F, ARHGAP28, PITHD1, GATA5, MYO18A, SMCO3, SCIN, BCAT1, RPL41, TRAF6, HACD3,
AASS, FAM9B, SWI5, VRTN, LANCL3, SLC7A11, ATCAY, SLC36A1, GSTA5, SAMTOR, CLEC18A, CLEC18C, CLEC18B, HOXA1, DHX35, RNASE6, SEC11A, TMEM132E-DT, FOXI1, UBAP1L, PTGR3, ACAD8, AP3B2, PITPNC1, PPM1F,
FBXL2, LDOC1, STARD13, PPCDC, APC, IFT57, DENND3, VGLL4, SLC25A26, UBE2D4, TAFA3, KIF23, SOSTDC1, ANKDD1A, USHBP1, RPL28, SLC5A6, NCSTN, MAP4K5, NRM, CTDSP2, PRPH2, TMT1B, C1R, PLXNA2,
GDE1, SPON1, CD52, TMEM217, TPM1, WLS, TTN, WWC3, FREM1, MAP7D3, SLC5A12, CTC1, OGDHL, REEP3, CREB3L3, ZNF257, FUT9, LPIN1, RBPMS, SPART, SLC25A32, LY6S-AS1, B3GAT1, JPH2, POLR1F,
CD300LF, ZBTB14, AP5M1, NFASC, DTX3L, PLEKHB2, ZNF680, SLC9B2, TIPE2, FGF8, UBE4A, SLC67A2, TCAIM, SF3B1, DHX9, SHOC2, EFNA4, ARIH2OS, ZNF582, ZNF780B, CDPF1, SCD5, GBE1, C1QTNF2, RNASE11,
COQ8A, CD200R1L, ZDHHC7, CLDN8, TRAPPC10, KIF6, GPR4, RNASE4, TSTD3P, GGA1, GCNT2, HEY2, MAP10, ARHGAP44, CDNF, APOBEC2, RBM43, SCAMP1, ZNF446, TLCD3A, CUL3, SIRPD, OSBPL10, SPATA4, VASH2,
ATAD2, PGM2L1, DNAJB6, ALPK1, VIL1, ABCA13, TNP1, PHLDA1, ZNF625, JAK2, DYNC1I1, BBS12, AKAP13, HDAC2, NR2C2, EBAG9, FGFRL1, ANTXR1, TULP4, SLC2A11, SLC6A8, ZNF91, TNFSF9, MSS51, PRCD,
FAM149B1, PRMT2, CT83, CD86, RFK, DSC3, OSBPL9, SOCS6, TRIP13, RASA1, INO80C, TMEM69, USP37, C2, ANXA5, FAABTP, SYS1, SEPTIN7, RGPD5, DHDDS, TMEM268, ST3GAL3, FSTL1, ZFYVE16, PSMB11,
TLN2, SLC60A1, HBS1L, TMEM43, COX19, CCDC80, BUD13, SLC22A13, RGPD8, DNAAF8, KRTAP4-5, RGPD4, TNIK, NCOR1, RGPD6, MRPL17, ELOVL2, DEDD, CEACAM7, MIER1, SLF2, ZNF789, ZNF19, ZNF12, IFNA2,
PPHLN1, IGF2BP1, ACER2, SERPINB13, CATSPERT, KBTBD8, NOB1, TSHR, ABHD10, ZNF44, SAXO2, ENOX2, ZNF512B, DIPK2A, EIF2S1, ATPAF1, IL10RA, NUDT7, SERINC1, LEPROTL1, CLDN23, ZNF726, FBXO33, GCSAML, EBF1,
CCNA2, HSD17B11, PIP4K2B, SF3A3, PAPOLA, FOXO1, MAP1A, TNFSF13B, FLRT1, HNRNPH3, ATF3, ZNF549, CXCL8, ZNF507, ARL17A, R3HDM4, FLI1, GRM7, DCAF4L1, PEX5L, CYP17A1, CCDC149, TPD52, NFE2L3, PTX3,
IL18R1, GPD2, SLC25A24, CPSF2, FRMD7, OR4C13, TRERF1, CT62, ZC3H11D, LOC100130451, KRT74, SKP1, MAGI1, ZNF445, DBX2, PROK2, FZD4, ETNK1, FOXP2, LRRC18, MAPK10, G2E3, RAI14, ARPC5, IER3IP1,
EFCAB14, VAV3, FAR1, SEMA6D, AASDHPPT, FPR2, GCOM1, TCAP, SLC30A5, FSTL4, C1orf198, TMEM232, TRIM62, KRTAP4-11, RALGPS1, CADPS, RAB27B, CARF, INTS7, PCTP, ZNF365, SLC17A5, GPR183, SSX2IP, SRSF1,
UTS2B, TMEM68, PAQR6, SMIM15, NCAPD3, MAOA, GAN, BRWD1, PCNA, NEU3, ZNF665, RFX3, PTF1A, RB1, DDX60, CSMD3, SLC4A7

Set: hsa-miR-4799-3p
Link: http://www.targetscan.org/cgi-bin/targetscan/vert_70/targetscan.cgi?mirg=hsa-miR-4799-3p
